Organism: Homo sapiens
Source: Harmonizome dataset GeneRIF Biological Term Annotations
Set type: biological term
Association: gene-biological term associations from literature-supported statements describing functions of genes
Measurement: association by literature curation

Genes (30):
TERT, IL22, IL12RB1, NDUFA13, IL6, LTB4R2, SMAD3, KRT17, SIRT1, STAT3, STAT1, MMP2, IL21, HNRNPD, PDIA3, GREM1, IRF9, ICOS, PIAS3, PTGIR, IFNG, TRIM8, CD4, HDAC2, IL17A,
NCOA1, HDAC1, TGFB1, MIR21, CXCL2

Set: stat3dependent
